Organism: Mus musculus
Source: Alliance of Genome Resources disease annotations
Evidence codes: IEA electronic annotation

Associated genes (2):
- Ptgs1 (prostaglandin-endoperoxide synthase 1): marker via orthology, IEA based on Ptgs1 (Rno)
- Ptgs2 (prostaglandin-endoperoxide synthase 2): marker via orthology, IEA based on Ptgs2 (Rno)

Disease: gliosarcoma
A gliomablastoma that is characterized by a biphasic tissue pattern with alternating areas displaying glial and mesenchymal differentiation.
Identifier: DOID:3071
Synonyms: glioblastoma with sarcomatous component; gliosarcomas; sarcomatous glioma; sarcomatous gliomas
Parent terms: is a glioblastoma
